# positive regulation of t cell proliferation

Organism: Homo sapiens
Source: Harmonizome dataset GO Biological Process Annotations 2015
Set type: biological process

Any process that activates or increases the rate or extent of T cell proliferation. (Gene Ontology, GO_0042102)

Genes (80):
CCL19, CD55, IL15, CCL5, IL6ST, CD1D, IL12RB1, TNFSF4, FADD, IL2, STAT5B, SPTA1, CD24, IL18, IL23A, SHH, CD46, IL23R, VCAM1, DNAJA3, HLA-DMB, EBI3, DHPS, HHLA2, IFNG,
TRAF6, TNFSF9, STAT5A, IL12B, VTCN1, CD59, CARD11, IL4, ADK, ITGAL, CD80, AIF1, IL21, PYCARD, PDCD1LG2, CD274, SASH3, CD28, HLA-E, XCL1, IL1B, IGF2, ZP3, FOXP3, PTPRC,
IGF1, ZAP70, IL6, RIPK2, BLM, NCKAP1L, CD3E, PNP, SYK, CCR2, TNFRSF13C, ZP4, TMIGD2, NCK1, CD276, IL12A, HES1, CD86, TNFSF13B, JAK3, NCK2, EFNB1, CORO1A, CARMIL2, PRKCQ,
IL2RA, HLA-DPA1, GPAM, IGFBP2, HLA-DPB1

Link: http://amigo.geneontology.org/amigo/term/GO:0042102
